# cellular response to anisomycin

Organism: Canis lupus familiaris
Source: Gene Ontology annotations
Aspect: biological process
Evidence codes: IEA electronic annotation

Any process that results in a change in state or activity of a cell (in terms of movement, secretion, enzyme production, gene expression, etc.) as a result of an anisomycin stimulus.

Genes annotated directly (2):
- MAPK13 (mitogen-activated protein kinase 13): involved in, IEA
- ATF2 (activating transcription factor 2): involved in, IEA

Identifier: GO:0072740
Parent terms: is a response to anisomycin
